Organism: Candida albicans SC5314
Source: Gene Ontology annotations
Aspect: molecular function
Evidence codes: IBA biological aspect of ancestor; IEA electronic annotation

Genes annotated directly (1):
- VPS36 (ESCRT-II subunit protein): enables, IEA

Genes annotated directly: enables, IBA (11):
- ATG18
- CAALFM_C103330CA (uncharacterized protein)
- CAALFM_C108340CA (uncharacterized protein)
- CAALFM_C201310WA (uncharacterized protein)
- CAALFM_C210470CA (uncharacterized protein)
- CAALFM_C403810WA (uncharacterized protein)
- CAALFM_C405350WA (uncharacterized protein)
- CAALFM_C700790WA (uncharacterized protein)
- SPO72 (Spo72p)
- VPS17 (retromer subunit)
- VPS27 (ESCRT-0 subunit protein)

GO term: phosphatidylinositol-3-phosphate binding
Binding to phosphatidylinositol-3-phosphate, a derivative of phosphatidylinositol in which the inositol ring is phosphorylated at the 3' position.
Identifier: GO:0032266
Synonyms: phosphatidylinositol 3-phosphate binding; PtdIns-3-P binding
Parent terms: is a phosphatidylinositol phosphate binding
